microRNA set: NONHSAG027869
Species: Homo sapiens
Database: miEAA, NPInter precursor

microRNAs (6):
hsa-mir-181d, hsa-mir-181c, hsa-mir-32, hsa-mir-411, hsa-mir-320a, hsa-mir-137
